Organism: Candida albicans SC5314
Source: Gene Ontology annotations
Aspect: biological process
Evidence codes: IBA biological aspect of ancestor; IEA electronic annotation; IGI genetic interaction; IMP mutant phenotype; ISA sequence alignment

Genes annotated directly (4):
- CKA2 (casein kinase 2 catalytic subunit): acts upstream of or within, IGI with CGD:CAL0004683 PMID:15813744
- CRZ1 (DNA-binding transcription factor): acts upstream of or within, IGI with SGD:S000004972 PMID:16044281; IGI with SGD:S000004972 PMID:16468987; IMP PMID:15557662; IMP PMID:16468987
- DFI1 (Dfi1p): acts upstream of or within, IMP PMID:24155896
- RCN1 (Rcn1p): acts upstream of or within, IGI with SGD:S000001642 PMID:19755168; IEA; ISA PMID:19755168 | involved in, IBA

Further genes annotated to more specific terms (5):
ERG251, SNF1, CMP1, CNB1, FLC2

GO term: calcium-mediated signaling
Any intracellular signal transduction in which the signal is passed on within the cell via calcium ions.
Identifier: GO:0019722
Synonyms: calcium ion signaling; calcium signaling; calcium signalling; calcium-mediated signalling
Parent terms: is a intracellular signaling cassette
Child terms with annotated genes: CAMKK-AMPK signaling cascade (1); calcineurin-mediated signaling (4)
